Organism: Rattus norvegicus
Source: Alliance of Genome Resources disease annotations
Evidence codes: IEA electronic annotation

Associated genes (1):
- Dspp (dentin sialophosphoprotein): implicated via orthology, IEA based on DSPP (Hsa)

Disease: dentin dysplasia type II
A dentin dysplasia characterized by primary teeth with discoloration and obliteration of the pulp chamber, and secondary teeth with normal coloration, pulps shaped like thistles or tubes, and ovoid pulp stones that has material basis in heterozygous mutation in the DSPP gene on chromosome 4q22.
Identifier: DOID:0070707
Synonyms: coronal dentin dysplasia; DD-II; dentin dysplasia, Shields type 2; dentin dysplasia, Shields type II; dentin dysplasia, type 2; DENTIN DYSPLASIA, TYPE II
Parent terms: is a autosomal dominant disease; is a dental pulp calcification; is a dentin dysplasia
